Organism: Caenorhabditis elegans
Source: WormEnrichr library GO Biological Process AutoRIF Predicted zscore
Set type: genes predicted for the term from their co-expression with genes already linked to it

Genes (200):
exc-5, nlp-14, vhp-1, glt-4, ckr-2, hda-4, unc-13, ptl-1, gbb-2, gpcp-1, bar-1, tric-1B.1, ipgm-1, lin-2, K02D10.1, jph-1, egl-8, T28D6.4, rskn-2, olrn-1, tps-2, ccch-1, rpy-1, gei-1, egl-4,
rbf-1, nep-2, frpr-5, sipa-1, tax-6, pde-4, klp-4, nlg-1, gpd-2, dapk-1, C45G7.13, nhx-8, dop-5, C44H9.5, qui-1, K09E9.4, Y43E12A.2, pef-1, pitp-1, kin-29, pde-6, xbx-5, F46G10.2, deb-1, dlk-1,
T12A7.2, cdk-14, unc-9, T13H5.1, unk-1, nep-11, F20D6.11, F21D12.3, prk-1, T01E8.1, ZK470.2, mig-39, ida-1, unc-36, F37A8.5, marc-5, kin-2, fbxa-24, F22B7.1, gpa-7, saeg-1, unc-14, T22E5.6, mca-3, F28C1.3,
C34F6.10, fdgt-1, dnbp-1, hlh-30, madf-9, ampd-1, F32B5.6, ncx-2, zyx-1, tps-1, lec-1, Y92H12A.2, Y71G10AR.4, K05F1.6, fbxl-1, K02A6.3, kcc-2, nep-26, tub-2, snf-3, ZK131.11, lec-3, dmsr-8, gfrl-1, atgp-1,
maph-1.1, cpna-1, gbb-1, hir-1, unc-53, DH11.5, kcnl-1, ilcr-1, ZC239.6, Y54G2A.26, C26D10.6, nhr-45, gpx-2, egl-19, unc-103, pxl-1, camt-1, F41C3.2, ace-2, jun-1, cest-26, slo-1, unc-2, seb-3, npr-28,
pes-7, zfh-2, klf-1, unc-82, ceh-18, lin-14, cor-1, acy-3, gpd-3, shl-1, dgk-5, par-1, srr-4, mpz-1, aldo-1, ZC190.4, F32B5.7, unc-16, shk-1, dmsr-1, nhr-88, rig-6, jnk-1, lev-10, eat-6,
exc-7, mgl-2, trk-1, slo-2, bam-2, nkb-1, B0546.3, mbl-1, egl-44, nhl-1, daf-5, aat-5, unc-58, spv-1, igeg-1, dyn-1, ZC581.9, unc-7, tpa-1, mef-2, pck-1, got-1.2, lim-9, egl-10, pde-1,
cpna-5, azin-1, ncs-2, kin-1, Y70G10A.3, pdfr-1, unc-49, lgc-39, hif-1, plc-1, ncr-1, cebp-1, catp-7, exp-2, abts-3, tom-1, unc-79, tent-5, mrp-1, C14A4.12, nrx-1, nhr-1, H10E21.5, lin-18, fbxl-4

Gene set: response to superoxide (GO:0000303)
